Organism: Homo sapiens
Source: Harmonizome dataset InterPro Predicted Protein Domain Annotations
Set type: protein domain
Association: protein-protein domain associations by sequence similarity to domain signatures
Measurement: association by computational motif search

Genes (29):
- BIN2 (bridging integrator 2)
- BIN1 (bridging integrator 1)
- ACAP3 (ArfGAP with coiled-coil, ankyrin repeat and PH domains 3)
- PICK1 (protein interacting with PRKCA 1)
- ASAP3 (ArfGAP with SH3 domain, ankyrin repeat and PH domain 3)
- DNMBP (dynamin binding protein)
- ACAP2 (ArfGAP with coiled-coil, ankyrin repeat and PH domains 2)
- ASAP2 (ArfGAP with SH3 domain, ankyrin repeat and PH domain 2)
- SH3GL2 (SH3 domain containing GRB2 like 2, endophilin A1)
- SH3BP1 (SH3 domain binding protein 1)
- CIBAR2 (CBY1 interacting BAR domain containing 2)
- ARHGAP44 (Rho GTPase activating protein 44)
- ICA1 (islet cell autoantigen 1)
- SH3GLB2 (SH3 domain containing GRB2 like, endophilin B2)
- AMPH (amphiphysin)
- APPL1 (adaptor protein, phosphotyrosine interacting with PH domain and leucine zipper 1)
- ASAP1 (ArfGAP with SH3 domain, ankyrin repeat and PH domain 1)
- ACAP1 (ArfGAP with coiled-coil, ankyrin repeat and PH domains 1)
- ARHGAP17 (Rho GTPase activating protein 17)
- ARHGEF38 (Rho guanine nucleotide exchange factor 38)
- SH3GL3 (SH3 domain containing GRB2 like 3, endophilin A3)
- ICA1L (islet cell autoantigen 1 like)
- ARHGEF37 (Rho guanine nucleotide exchange factor 37)
- SNX6 (sorting nexin 6)
- BIN3 (bridging integrator 3)
- SH3GL1 (SH3 domain containing GRB2 like 1, endophilin A2)
- SH3GLB1 (SH3 domain containing GRB2 like, endophilin B1)
- ARFIP2 (ARF interacting protein 2)
- ARFIP1 (ARF interacting protein 1)

Set: Arfaptin homology (AH) domain/BAR domain
Link: https://www.ebi.ac.uk/interpro/entry/IPR027267
